superior ocular sulcus
Danio rerio, ZFIN single-gene phenotypes, by affected structure or process

Transient groove in the dorsal eye lined by basal lamina.  The groove extends across the dorsal retina to partially separate the nasal and temporal retinal lobes.  The sulcus forms soon after optic cup formation and as the eye develops it becomes broader and shallower until it is undetectable.

Identifier: ZFA:0005901
Synonyms: dorsal ocular sulcus
Parent terms: is a groove; part of immature eye
Aspect: zebrafish anatomy

Genes whose perturbation gives this phenotype (2):
- gdf6a (growth differentiation factor 6a): (morphology) ua1013Tg + MO1-gdf6a ZDB-PUB-180310-10; (closure incomplete) ua1013Tg + MO1-gdf6a ZDB-PUB-180310-10; (blood vessel degenerate) gdf6a<s327/s327>; la116Tg ZDB-PUB-180310-10; 10 more
- tbx2b (T-box transcription factor 2b): (morphology) tbx2b<c144/c144> ZDB-PUB-180310-10; (closure incomplete) tbx2b<c144/c144> ZDB-PUB-180310-10
